folate biosynthesis
Homo sapiens, Harmonizome dataset KEGG Pathways

The chemical reactions and pathways resulting in the formation of folic acid, pteroylglutamic acid. (Gene Ontology, GO_0046656)

Link: http://www.genome.jp/kegg/pathway/hsa/hsa00790.html
Set type: pathway
Association: protein-pathway associations from curated pathways
Measurement: association by literature curation

Genes (41):
DDX52, GCH1, ERCC3, NUDT8, QDPR, DDX41, ALPL, GGH, ASCC3, DDX4, ERCC2, DDX19A, DDX47, ALPG, ATP13A2, RAD54L, RUVBL2, NUDT5, MOV10L1, ALPP, MTREX, EP400, SMARCA2, DDX51, SETX,
DDX55, SPR, DDX54, RAD54B, DDX23, ENTPD7, DDX56, ALPI, SMARCA5, IFIH1, PTS, FPGS, DHFR, DDX18, DHX58, DDX50
